# Abnormality Of The Elbow

Organism: Homo sapiens
Source: Harmonizome dataset DisGeNET Gene-Disease Associations
Set type: disease
Association: gene-disease associations curated from genetic association studies
Measurement: genetic association by data aggregation from genome-wide association and other genetic association studies

An anomaly of the joint that connects the upper and the lower arm. (Human Phenotype Ontology, HP_0009811)

Genes (12):
- CCDC8 (coiled-coil domain containing 8 subunit of 3M complex)
- CUL7 (cullin 7)
- FGFR3 (fibroblast growth factor receptor 3)
- GHR (growth hormone receptor)
- GLE1 (GLE1 RNA export mediator)
- IDUA (alpha-L-iduronidase)
- KLC4 (kinesin light chain 4)
- KMT2A (lysine methyltransferase 2A)
- OBSL1 (obscurin like cytoskeletal adaptor 1)
- PPP1CB (protein phosphatase 1 catalytic subunit beta)
- SHOC2 (SHOC2 leucine rich repeat scaffold protein)
- SMC1A (structural maintenance of chromosomes 1A)

Link: https://www.disgenet.org/browser/0/1/0/C4021386
